Organism: Mus musculus
Source: Mouse Genome Informatics, Mammalian Phenotype annotations of single-gene genotypes

Genes whose perturbation gives this phenotype (7):
- Pnpla6 (patatin-like phospholipase domain containing 6): Pnpla6<tm1Mos>/Pnpla6<tm1Mos> PMID:14749382
- Mirc5: Mirc5<tm1Jae>/Mirc5<tm1Jae> PMID:21844366
- Stk11 (serine/threonine kinase 11): Stk11<tm1Tpm>/Stk11<tm1Tpm> PMID:11509733; Stk11<tm2.1Tpm>/Stk11<tm2.1Tpm> PMID:11509733
- Smad5 (SMAD family member 5): Smad5<tm1Cxd>/Smad5<tm1Cxd> PMID:10079220
- Sumo2 (small ubiquitin-like modifier 2): Sumo2<tm1Weiy>/Sumo2<tm1Weiy> PMID:24891386
- Tmed2 (transmembrane p24 trafficking protein 2): Tmed2<99J>/Tmed2<99J> PMID:20178780
- Tbx4 (T-box 4): Tbx4<tm1.1Pa>/Tbx4<+> PMID:12736212; Tbx4<tm1Pa>/Tbx4<+> PMID:12736212

Phenotype: delayed chorioallantoic fusion
late onset of the initiation and/or completion of the formation of a highly vascularized extra-embryonic fetal membrane by fusion of the chorion and allantois
Identifier: MP:0009656
Synonyms: retarded chorioallantoic fusion
Parent terms: is a abnormal chorioallantoic fusion
